GO term: regulation of BMP signaling pathway
Species: Drosophila melanogaster
Database: Gene Ontology annotations
Description: Any process that modulates the frequency, rate or extent of the activity of any BMP receptor signaling pathway.
Identifier: GO:0030510
Synonyms: regulation of BMP signalling pathway; regulation of bone morphogenetic protein signaling pathway; regulation of bone morphogenetic protein signalling pathway
Parent terms: is a regulation of transmembrane receptor protein serine/threonine kinase signaling pathway; is a regulation of cellular response to growth factor stimulus
Regulates: regulates BMP signaling pathway
Child terms with annotated genes: positive regulation of BMP signaling pathway (23); negative regulation of BMP signaling pathway (42)
Aspect: biological process
Evidence codes: IBA biological aspect of ancestor; IDA direct assay; IMP mutant phenotype

Genes annotated directly (5):
- cv (crossveinless): involved in, IBA
- Gyc76C (Guanylyl cyclase at 76C): involved in, IMP PMID:26440503
- p38b (p38b MAP kinase): involved in, IDA PMID:10022918
- srw (shrew): involved in, IBA
- tsg (twisted gastrulation): involved in, IBA

Shown not to apply (1):
- Vps26 (Vacuolar protein sorting 26): involved in, IMP PMID:18193032

Further genes annotated to more specific terms (57):
- Adar (Adenosine deaminase acting on RNA)
- anchor (anchor)
- brk (brinker)
- cbt (cabut)
- CG31869 (uncharacterized protein)
- CG3632 (uncharacterized protein)
- cmpy (crimpy)
- Cul2 (Cullin 2)
- cv-2 (crossveinless 2)
- cv-d (crossveinless d)
- Dad (Daughters against dpp)
- dally (division abnormally delayed)
- Dd (Dullard)
- eIF4A (eukaryotic translation initiation factor 4A)
- faf (fat facets)
- flw (flapwing)
- Fs (Follistatin)
- fu (fused)
- fuss (fussel)
- Gli (Gliotactin)
- hiw (highwire)
- I-2 (Inhibitor-2)
- IntS8 (Integrator 8)
- IntS9 (Integrator 9)
- kek5 (kekkon 5)
- lili (lilipod)
- Lis-1 (Lissencephaly-1)
- Lpin (Lipin)
- lqf (liquid facets)
- ltl (larval translucida)
- magu (magu)
- MAN1 (MAN1)
- mir-958 (mir-958 stem loop)
- mir-ban (bantam)
- NiPp1 (Nuclear inhibitor of Protein phosphatase 1)
- nmo (nemo)
- nord (nord)
- omd (oocyte maintenance defects)
- Ote (Otefin)
- Pngl (PNGase-like)
- Pp1-13C (Protein phosphatase 1 at 13C)
- Pp1-87B (Protein phosphatase 1 at 87B)
- Pp1alpha-96A (Protein phosphatase 1alpha at 96A)
- PRL-1 (PRL-1 phosphatase)
- S6KL (S6 Kinase Like)
- sgg (shaggy)
- Smurf (SMAD specific E3 ubiquitin protein ligase)
- Snoo (Sno oncogene)
- sog (short gastrulation)
- spartin (spartin)
- spict (spichthyin)
- spin (spinster)
- Tao (Tao)
- tld (tolloid)
- tok (tolkin)
- trk (trunk)
- Ube3a (Ubiquitin protein ligase E3A)
